Organism: Homo sapiens
Source: DSigDB
Evidence: PubChem bioassay activity

Targets (25):
- KCNH2 (potassium voltage-gated channel subfamily H member 2): Potency 7.9433 uM
- CHRM1 (cholinergic receptor muscarinic 1)
- AVPR1A (arginine vasopressin receptor 1A)
- CFTR (CF transmembrane conductance regulator): AC50_uM 10.84 uM
- MPHOSPH8 (M-phase phosphoprotein 8): Potency 7.9433 uM
- USP1 (ubiquitin specific peptidase 1): Potency 7.5193 uM; Potency 25.1189 uM
- DRD1 (dopamine receptor D1): Potency 15.8489 uM
- NLRP3 (NLR family pyrin domain containing 3)
- PRMT1 (protein arginine methyltransferase 1)
- TNNC1 (troponin C1, slow skeletal and cardiac type)
- MAPT (microtubule associated protein tau): Potency 3.1623 uM
- MCOLN1 (mucolipin TRP cation channel 1)
- AHR (aryl hydrocarbon receptor)
- APOBEC3F (apolipoprotein B mRNA editing enzyme catalytic subunit 3F): Potency 12.5893 uM; Potency 16.3601 uM
- YES1 (YES proto-oncogene 1, Src family tyrosine kinase): Potency 1.3734 uM
- TNNT2 (troponin T2, cardiac type)
- IDE (insulin degrading enzyme)
- EHMT2 (euchromatic histone lysine methyltransferase 2): Potency 4.4668 uM; Potency 16.8336 uM
- MCL1 (MCL1 apoptosis regulator, BCL2 family member)
- APOBEC3G (apolipoprotein B mRNA editing enzyme catalytic subunit 3G): Potency 18.3564 uM
- SENP8 (SUMO peptidase family member, NEDD8 specific)
- BCL2L1 (BCL2 like 1)
- GFER (growth factor, augmenter of liver regeneration)
- TNNI3 (troponin I3, cardiac type)
- DRD2 (dopamine receptor D2)

Compound: SU 5416
